# Sulfasalazine

Organism: Homo sapiens
Source: Harmonizome dataset DrugBank Drug Targets
Set type: drug
Association: protein-drug associations by manual literature curation
Measurement: association by literature curation

An azobenzene consisting of diphenyldiazene having a carboxy substituent at the 4-position, a hydroxy substituent at the 3-position and a 2-pyridylaminosulphonyl substituent at the 4'-position. (Chemical Entities of Biological Interest Ontology, CHEBI_9334)

Genes (14):
- SLC7A11 (solute carrier family 7 member 11)
- ABCC2 (ATP binding cassette subfamily C member 2)
- ACAT1 (acetyl-CoA acetyltransferase 1)
- ALOX5 (arachidonate 5-lipoxygenase)
- ABCG2 (ATP binding cassette subfamily G member 2 (JR blood group))
- PPARG (peroxisome proliferator activated receptor gamma)
- CYP3A5 (cytochrome P450 family 3 subfamily A member 5)
- IKBKB (inhibitor of nuclear factor kappa B kinase subunit beta)
- SLC46A1 (solute carrier family 46 member 1)
- PTGS1 (prostaglandin-endoperoxide synthase 1)
- TBXAS1 (thromboxane A synthase 1)
- PLA2G1B (phospholipase A2 group IB)
- PTGS2 (prostaglandin-endoperoxide synthase 2)
- CHUK (component of inhibitor of nuclear factor kappa B kinase complex)

Link: http://www.drugbank.ca/drugs/DB00795
